Organism: Homo sapiens
Source: ChEA3 tissue library, circulatory
Content: genes co-expressed with the factor in samples of this tissue

Co-expressed genes (300):
RP11-186O14.7 RP11-1134I14.6 NEK4P2 CTC-459F4.7 TRIM51FP RFKP1 SLC29A4P1 C1QL2 SPEM1 MAGEB2 KB-1042C11.1 RP11-137P24.5 AC007204.3 AC073465.2 OR2AT2P NTN5 AC034198.7 CNN2P2 CHRNA10 VN1R38P CTC-224D3.1 SPATA31A6 RP11-351I24.3 AC103564.6 AP000351.13
HDGFL1 GGTLC5P AP000351.3 NDUFA3P4 AZU1P1 ANKRD63 OR5BA1P RP11-585F1.8 TRBJ2-6 LLNLF-173C4.2 RP11-611O2.2 GDF1 INPP5J ATP6V1G1P2 CDK2AP2P1 KRT25 KIF12 SUMO2P17 TRAV22 BNIP3P15 LCN6 TMEM86B AC132008.1 RP11-93O14.1 H2AB1
CDRT15P14 CTD-2521M24.13 AC006033.22 KRT8P14 LLNLR-276E7.1 LRFN1 RP1-4G17.5 BTNL10P RP11-241I20.5 MTRF1LP1 FOXD4L4 OR2I1 KRTAP5-2 KRTAP5-1 MLNR STPG3 CTD-2021A8.3 AC114812.10 ZGLP1 CSAG3 OR1F1 GP1BA KIFC2 DUX4L34 UPF3AP3
RP11-81A22.5 PVRIG2P FAM86C2P AC068134.10 ETV2 C20orf173 CTD-3074O7.11 BCL2L1 TECRP1 IGLV1-50 RP4-740C4.5 CIB3 DNASE1L2 RHBDL1 PCDH8 NPSR1 KCNH3 ARHGAP40 KLHL17 AC138028.1 TMEM54 RP11-357K9.2 TRIP10 REEP6 YBX1P5
RPL12P7 ZSCAN12P1 CCDC183 ARTN BORCS8-MEF2B PRR36 TRIM6-TRIM34 TEX13A C16orf96 ASCL5 KPTN RP13-608F4.5 AC255093.1 ALG1L6P ASIC3 PPAN-P2RY11 SPEF1 SNORC CCER2 CHRM4 RP11-263I1.1 URAHP ARHGAP39 PIP5KL1 CT62
DDX4 IGLV1-51 CCDC116 BMP8A BSG PSORS1C2 CCDC137 HPX CBARP HBQ1 PCSK4 RP11-598D12.4 PLPPR3 EFCAB8 LMTK3 HABP2 DNAAF3 FRS3 CYP26B1 RP11-229P13.27 SLX9 COL11A2 OR52V1P WASH7P TPRN
SLC4A11 GAS2L2 RP11-54F2.1 C19orf18 ARMC7 DHX34 SLC6A10P OGFR HBG1 RP11-34P13.15 SOX15 MAP1LC3A HES7 BNIP3P41 LPAR2 NANOS3 CDK3 RP11-428G5.1 NDUFB8P2 NUTM2HP C17orf100 CCDC106 FAM229A KIF28P TMUB1
TMEM74B PAQR6 RP11-357G3.2 CLUH PAXX DNAAF19 FREY1 TH BRME1 SALL4P5 UPK3BP1 ELFN2 SNAPC4 DPP7 RBCK1 EMC6 RP11-347C12.12 RP11-100G15.7 EEF1DP4 TSNAXIP1 RP11-51F16.9 SLC25A39 R3HDM4 UCN GLI4
NADK RP5-966M1.6 SIRT4 CLTB BNIP3P3 TMPRSS6 HSD17B1P1 ZNF408 ATG4B CEMP1 SIRT6 CYSRT1 PISD AC004066.2 EPOP FDX2 PLAU RNF224 PRICKLE3 SLC9A5 UPK2 C8G LAMB3 POU4F3 TMEM278
TMEM161A EFNA3 AP5Z1 FAM131C MIIP VN2R19P C1orf35 FSD1 EHD1 HAGHL SIRT7 RP11-330H6.5 FAM174C HGS MRPL4 HCG4P3 SAMD10 DAZAP2P1 HYAL3 FAM50A ALKBH6 SH2B2 MRPL38 PRKRIP1 FKBPL
ENKD1 RP11-178L8.4 PEX11G KRT15 ABHD16B LOC440461 ANO7 RHBDD3 CCDC17 C1orf159 FBXO17 GAMT RNF126 AOC2 AC104073.1 TMEM222 LTB4R2 POM121L2 YAE1 LRRC66 GGT4P RPRML FAM90A1 CERS1 GPR137
SLC66A1 TRIM74 KRI1 GATA1 MOSPD3 AC018755.16 RP4-669P10.19 ABCG4 HRH3 TREML1 ANKRD23 SLC39A3 BCAT2 PPP1R16A EMC9 DDX43P3 CACNB1 PPFIA3 RP4-669L17.8 RCE1 CYP2T3P CCDC124 RP11-124G5.2 CEP131 DOHH

Transcription factor: FOXD4L3 (forkhead box D4 like 3)
